syncytiotrophoblast cell differentiation involved in labyrinthine layer development (GO:0060715)
Homo sapiens, miEAA, GO Annotations indirect mature

microRNAs (44):
- hsa-miR-500b-5p
- hsa-miR-5688
- hsa-miR-4649-3p
- hsa-miR-376a-3p
- hsa-miR-4722-5p
- hsa-miR-665
- hsa-miR-4768-3p
- hsa-miR-29a-3p
- hsa-miR-485-5p
- hsa-miR-5682
- hsa-miR-296-5p
- hsa-miR-6735-3p
- hsa-miR-106b-5p
- hsa-miR-4710
- hsa-miR-767-5p
- hsa-miR-6884-5p
- hsa-miR-7855-5p
- hsa-miR-376b-3p
- hsa-miR-1827
- hsa-miR-7160-5p
- hsa-miR-6808-5p
- hsa-miR-6771-5p
- hsa-miR-6871-3p
- hsa-miR-34a-5p
- hsa-miR-4793-5p
- hsa-miR-495-3p
- hsa-miR-362-5p
- hsa-miR-19b-1-5p
- hsa-miR-5196-3p
- hsa-miR-5000-5p
- hsa-miR-29c-3p
- hsa-miR-6893-5p
- hsa-miR-744-3p
- hsa-miR-2392
- hsa-let-7a-5p
- hsa-miR-4478
- hsa-miR-3682-5p
- hsa-miR-26b-5p
- hsa-miR-940
- hsa-miR-4704-3p
- hsa-miR-21-5p
- hsa-miR-3929
- hsa-miR-6746-5p
- hsa-miR-29b-3p
